Organism: Mus musculus
Source: PanglaoDB
Organ: Immune system
Germ layer: Mesoderm

Canonical markers (51):
Ccr9, Etv6, Cdh1, Prkca, Lamp5, Zfat, Itm2c, Igll1, Bst2, Slc15a4, Il17rb, Card6, Ccr7, Nrp1, Serpinf1, Cux2, Bcl11a, Tlr9, Klk1, Grm8, Zfp521, Gzmb, Niban3, Cd83, Ptcra,
Cd8a, Irf7, Jchain, Cxcr4, Irf8, Cmah, Tlr7, Cd4, Mzb1, Spib, Klra17, Cd86, Cxcr3, Map3k8, Derl3, Tcf4, Gpr183, Clec4g, Blnk, Pacsin1, Ern1, Irf5, Cd80, Mctp2, Il3ra,
S100a8

Other markers (5):
Arhgap9, Cd40, Map3k2, Tnfsf13b, Tradd

Cell type: Plasmacytoid dendritic cells
